glycerol-3-phosphate O-acyltransferase activity (GO:0004366)
Mus musculus, miEAA, GO Annotations indirect mature

microRNAs (3):
mmu-miR-15a-5p, mmu-miR-26a-5p, mmu-miR-324-3p
